Organism: Rattus norvegicus
Source: Rat Genome Database Pathway Ontology annotations
Evidence codes: ISO sequence orthology

Genes annotated directly: ISO from SMPDB (30):
Adra1a, Atp1a1, Atp1a2, Atp1a3, Atp1a4, Atp1b1, Atp1b2, Atp1b3, Atp1b4, Cacna1a, Cacna2d2, Cacnb1, Chrna4, Chrnb2, Drd1, Fxyd2, Grin1, Grin2a, Grin3a, Htr1a, Kcnd2, Kcnip2, Oprm1, Pcsk2, Pomc,
Scn10a, Scn1b, Slc6a2, Slc6a3, Slc6a4

Pathway: levorphanol pharmacodynamics pathway
The pathway of levorphanol-target interaction and of the biochemical or physiological responses to drug. The drug acts primarily as a mu-receptor agonist, but it can be an agonist or antagonist for several other receptors. Genetic variations can cause differences in the response of the organism to the drug.
Identifier: PW:0002556
Parent terms: is a levorphanol drug pathway
